Organism: Pseudomonas aeruginosa PAO1
Source: Gene Ontology annotations
Aspect: biological process
Evidence codes: IBA biological aspect of ancestor

Genes annotated directly (1):
- PA5078 (glucan biosynthesis protein G): involved in, IBA

Further genes annotated to more specific terms (2):
- mdoH (glucosyltransferase MdoH)
- ndvB (glycosyl transferase)

GO term: beta-glucan biosynthetic process
The chemical reactions and pathways resulting in the formation of beta-glucans.
Identifier: GO:0051274
Synonyms: beta-glucan anabolism; beta-glucan biosynthesis; beta-glucan formation; beta-glucan synthesis
Parent terms: is a glucan biosynthetic process; is a beta-glucan metabolic process
Child terms with annotated genes: (1->3)-beta-D-glucan biosynthetic process (1); cellulose biosynthetic process (2)
